RPL29 (Homo sapiens): relations recorded in curated interaction databases

RPL29 interacts with ACE2 (BioGRID) [PMID 36057605]; ACTA1 (IntAct) [PMID 26184334]; ADARB1 (BioGRID) [PMID 33961781]; AGO1 (IntAct) [PMID 17932509]; AGO2 (IntAct) [PMID 17932509]; AGR2 (BioGRID) [PMID 30575818]; ANLN (BioGRID) [PMID 31586073]; ARAF (BioGRID) [PMID 29777862]; ARL6 (BioGRID) [PMID 35844135]; ATG13 (BioGRID) [PMID 35271311]; ATG16L1 (BioGRID) [PMID 30196744]; ATXN2 (IntAct) [PMID 26184334]; ATXN2L (IntAct) [PMID 26184334]; AURKB (BioGRID) [PMID 31586073]; BAP1 (BioGRID) [PMID 35446349]; BIRC3 (BioGRID) [PMID 30948266]; BLMH (BioGRID/HPRD) [PMID 10353821]; BMI1 (IntAct/BioGRID) [PMID 34316702]; BRCA1 (BioGRID) [PMID 26831064]; BRD4 (BioGRID) [PMID 31239290]; BTF3 (BioGRID) [PMID 22939629, 33644029]; C1QBP (IntAct) [PMID 26184334]; CAPRIN1 (BioGRID) [PMID 35271311]; CAPZB (BioGRID) [PMID 35271311]; CCNF (BioGRID) [PMID 33729478, 36114006].
RPL29 interacts with CDC42 (IntAct/BioGRID) [PMID 31980649]; CDH1 (BioGRID) [PMID 25468996]; CDK7 (BioGRID) [PMID 36042349]; CEP135 (IntAct) [PMID 35709258]; CEP63 (IntAct) [PMID 35709258]; CFTR (IntAct) [PMID 29924966, 31324722]; CHD3 (IntAct/BioGRID/HPRD) [PMID 16169070]; CHMP4B (BioGRID) [PMID 31586073]; CHMP4C (BioGRID) [PMID 31586073]; CIT (BioGRID) [PMID 31586073]; CRB1 (IntAct) [PMID 26184334]; CTBP1 (IntAct) [PMID 31041561]; CUEDC2 (BioGRID) [PMID 33961781]; CUL4B (BioGRID) [PMID 28225217]; CUL7 (BioGRID) [PMID 24711643]; CYLD (BioGRID) [PMID 27591049]; DCP1B (IntAct) [PMID 26184334]; DDRGK1 (BioGRID) [PMID 32807901]; DDX18 (IntAct/BioGRID) [PMID 30021884]; DDX56 (IntAct/BioGRID) [PMID 17353931]; DDX6 (IntAct/BioGRID) [PMID 26184334, 35271311]; DES (BioGRID) [PMID 22939629]; DHX9 (IntAct) [PMID 26184334]; DOT1L (BioGRID) [PMID 35850772]; E2F4 (BioGRID) [PMID 35253629].
RPL29 interacts with ECT2 (BioGRID) [PMID 31586073]; EDC3 (IntAct) [PMID 26184334]; EED (BioGRID) [PMID 24457600]; EIF1B (IntAct) [PMID 17353931]; EIF4B (BioGRID) [PMID 22939629]; EIF4ENIF1 (IntAct) [PMID 26184334]; EIF5 (BioGRID) [PMID 22939629]; EMC9 (BioGRID) [PMID 35271311]; ENY2 (BioGRID) [PMID 35271311]; EPHA1 (IntAct/BioGRID) [PMID 35384245]; EPHB4 (IntAct/BioGRID) [PMID 35384245]; ESR1 (IntAct/BioGRID) [PMID 21182205]; ESR2 (IntAct) [PMID 21182203]; EWSR1 (BioGRID) [PMID 24999758]; EZH2 (BioGRID) [PMID 36517590]; FANCD2 (BioGRID) [PMID 31180492]; FAU (IntAct) [PMID 25901680, 29143818]; FBP1 (BioGRID) [PMID 32041737]; FBXO32 (BioGRID) [PMID 33462405]; FBXW7 (BioGRID) [PMID 25720964, 33658012]; FLG2 (IntAct) [PMID 26184334]; FN1 (IntAct/BioGRID) [PMID 19738201]; FOXO1 (BioGRID) [PMID 36964488]; FUS (IntAct) [PMID 27460707]; FXR2 (IntAct) [PMID 26184334].
RPL29 interacts with G3BP1 (IntAct/BioGRID) [PMID 26184334, 35271311]; G3BP2 (IntAct/BioGRID) [PMID 26184334, 35271311]; GAPDH (IntAct) [PMID 27184079]; GSK3A (IntAct/BioGRID) [PMID 30824926]; H1-8 (BioGRID) [PMID 33961781]; H3C1 (IntAct/BioGRID) [PMID 26527279, 29568061]; H3C10 (IntAct/BioGRID) [PMID 26527279, 29568061]; H3C11 (IntAct/BioGRID) [PMID 26527279, 29568061]; H3C12 (IntAct/BioGRID) [PMID 26527279, 29568061]; H3C2 (IntAct/BioGRID) [PMID 26527279, 29568061]; H3C3 (IntAct/BioGRID) [PMID 26527279, 29568061]; H3C4 (IntAct/BioGRID) [PMID 26527279, 29568061]; H3C6 (IntAct/BioGRID) [PMID 26527279, 29568061]; H3C7 (IntAct/BioGRID) [PMID 26527279, 29568061]; H3C8 (IntAct/BioGRID) [PMID 26527279, 29568061]; H4C1 (BioGRID) [PMID 30804502]; H4C11 (BioGRID) [PMID 30804502]; H4C12 (BioGRID) [PMID 30804502]; H4C13 (BioGRID) [PMID 30804502]; H4C14 (BioGRID) [PMID 30804502]; H4C15 (BioGRID) [PMID 30804502]; H4C16 (BioGRID) [PMID 30804502]; H4C2 (BioGRID) [PMID 30804502]; H4C3 (BioGRID) [PMID 30804502]; H4C4 (BioGRID) [PMID 30804502].
RPL29 interacts with H4C5 (BioGRID) [PMID 30804502]; H4C6 (BioGRID) [PMID 30804502]; H4C8 (BioGRID) [PMID 30804502]; H4C9 (BioGRID) [PMID 30804502]; HDAC6 (BioGRID) [PMID 35676659]; HLA-B (IntAct) [PMID 17353931]; HMGB1 (IntAct/BioGRID) [PMID 29721183, 32867128]; HNRNPA1 (IntAct) [PMID 26184334]; HNRNPA2B1 (IntAct) [PMID 26184334]; HNRNPA3 (IntAct) [PMID 26184334]; HNRNPH1 (IntAct) [PMID 26184334]; HSP90AA1 (BioGRID) [PMID 22939629]; HSPA5 (BioGRID) [PMID 36042349]; HSPA8 (BioGRID) [PMID 32687490]; HTRA4 (IntAct/BioGRID) [PMID 31470122]; IL17B (BioGRID) [PMID 33961781]; IL7R (BioGRID) [PMID 23151878]; ILF3 (BioGRID) [PMID 22939629]; INS (BioGRID) [PMID 32457219]; IPO5 (BioGRID) [PMID 35271311]; ITFG1 (BioGRID) [PMID 25437307]; IVNS1ABP (IntAct) [PMID 26184334]; JADE1 (IntAct/BioGRID) [PMID 24981860]; JUN (IntAct) [PMID 25609649]; KIF14 (BioGRID) [PMID 31586073].
RPL29 interacts with KIF23 (BioGRID) [PMID 31586073]; KLK11 (BioGRID) [PMID 35831314]; KMT5C (IntAct/BioGRID) [PMID 24981860]; LARP1 (BioGRID) [PMID 25940091]; LARP7 (BioGRID) [PMID 26725010, 29845934]; LCTL (IntAct) [PMID 26184334]; LGALS9 (BioGRID) [PMID 31995728]; LIN28A (IntAct/BioGRID) [PMID 24981860, 34816099]; LMBR1L (BioGRID) [PMID 31073040]; LOXL2 (BioGRID) [PMID 31409639]; LSM12 (IntAct) [PMID 26184334]; LSM14A (IntAct) [PMID 26184334]; LSM14B (IntAct) [PMID 26184334]; LSM2 (IntAct) [PMID 26184334]; MAGEB2 (IntAct) [PMID 17353931]; MAP2K1 (IntAct/BioGRID) [PMID 31980649]; MAP2K3 (BioGRID) [PMID 27684187]; MAPT (IntAct) [PMID 26269332, 35063084]; MCRIP1 (IntAct) [PMID 26184334]; MCRIP2 (IntAct) [PMID 26184334]; MDC1 (BioGRID) [PMID 22990118]; MECP2 (IntAct/BioGRID) [PMID 28514442]; MEN1 (BioGRID) [PMID 35850772]; MEPCE (BioGRID) [PMID 24981860, 29845934]; METAP2 (BioGRID) [PMID 35271311].
RPL29 interacts with METTL17 (BioGRID) [PMID 24981860]; MICALL2 (BioGRID) [PMID 36307841]; MKI67 (IntAct/BioGRID) [PMID 26949251]; MST1R (IntAct/BioGRID) [PMID 35384245]; MYC (BioGRID) [PMID 29467282, 35013218, 36424410]; MYCN (BioGRID) [PMID 35013218]; MYH4 (IntAct) [PMID 26184334]; NAA40 (BioGRID) [PMID 33916271]; NCAPH (BioGRID) [PMID 35271311]; NEDD8 (IntAct) [PMID 18274552]; NFX1 (BioGRID) [PMID 31059266]; NHERF2 (BioGRID) [PMID 22939629]; NLRP7 (BioGRID) [PMID 33838681]; NOC4L (BioGRID) [PMID 22939629]; NPM1 (IntAct/BioGRID) [PMID 26496610]; NR2C2 (BioGRID) [PMID 30463901]; NSD2 (BioGRID) [PMID 31248990]; NTRK1 (BioGRID) [PMID 25921289]; NUDCD2 (BioGRID) [PMID 32665550]; NUFIP2 (IntAct) [PMID 26184334]; OTUD6B (BioGRID) [PMID 36059274]; PA2G4 (IntAct) [PMID 33479117]; PABPC1 (IntAct) [PMID 26184334]; PABPC3 (IntAct) [PMID 26184334]; PAGE4 (BioGRID) [PMID 32698014].
RPL29 interacts with PAK4 (IntAct) [PMID 29100370]; PAN2 (BioGRID) [PMID 23398456]; PARP1 (BioGRID) [PMID 35013556]; PATL1 (IntAct) [PMID 26184334]; PCNA (IntAct) [PMID 26030842]; PDZD8 (BioGRID) [PMID 35271311]; PHB1 (BioGRID) [PMID 27025967]; PIAS1 (BioGRID) [PMID 34537242]; PINK1 (BioGRID) [PMID 31300519]; PINX1 (IntAct) [PMID 17353931]; POU5F1 (BioGRID) [PMID 21151833]; PPID (BioGRID) [PMID 33961781]; PPP1CC (BioGRID) [PMID 30344098]; PRC1 (BioGRID) [PMID 31586073]; PRKN (BioGRID) [PMID 32929329, 35256949, 35509820]; PRPF38A (BioGRID) [PMID 24981860]; PSMC5 (BioGRID) [PMID 22863883]; PSTPIP1 (IntAct/BioGRID) [PMID 17353931]; PTPN6 (IntAct/BioGRID) [PMID 31980649]; PXN (BIND) [PMID 15163412]; PYHIN1 (BioGRID) [PMID 28077445]; RAC1 (BioGRID) [PMID 31871319]; RACK1 (IntAct) [PMID 25901680, 29143818]; RARA (BioGRID) [PMID 26496610]; RBM39 (BioGRID) [PMID 28302793].
RPL29 interacts with RBM4B (BioGRID) [PMID 33961781]; RBM8A (BioGRID) [PMID 35271311]; RBMX (IntAct) [PMID 26184334]; RBX1 (BioGRID) [PMID 30349055]; RC3H1 (BioGRID) [PMID 26170170, 30209976]; RC3H2 (BioGRID) [PMID 30209976]; RECQL4 (BioGRID) [PMID 29229926]; REST (BioGRID) [PMID 27976729]; RHOB (BioGRID) [PMID 31871319]; RHOBTB1 (BioGRID) [PMID 31871319]; RHOC (BioGRID) [PMID 31871319]; RHOG (BioGRID) [PMID 31871319]; RHOQ (BioGRID) [PMID 31871319]; RIN3 (BioGRID) [PMID 32552912]; RIOK1 (BioGRID) [PMID 21081503]; RND1 (BioGRID) [PMID 31871319]; RNF113A (BioGRID) [PMID 35819319]; RNF2 (BioGRID) [PMID 24457600]; RNF31 (BioGRID) [PMID 27545878]; RNF4 (BioGRID) [PMID 29180619]; RNF8 (BioGRID) [PMID 35831895]; RPL10 (IntAct/BioGRID) [PMID 26496610]; RPL10A (IntAct/BioGRID) [PMID 22939629, 25901680, 29143818, 35831314]; RPL10L (IntAct) [PMID 25901680, 29143818, 33479117]; RPL11 (IntAct/BioGRID) [PMID 25901680, 29143818, 33479117, 35831314].
RPL29 interacts with RPL12 (BioGRID) [PMID 22939629, 35831314]; RPL13 (IntAct/BioGRID) [PMID 25901680, 29143818, 33479117, 35831314]; RPL13A (IntAct) [PMID 25901680, 29143818, 33479117]; RPL14 (IntAct/BioGRID) [PMID 22939629, 25901680, 29143818, 33479117]; RPL15 (IntAct) [PMID 25901680, 29143818, 33479117]; RPL17 (IntAct/BioGRID) [PMID 22939629, 25901680, 29143818, 33479117, 35831314]; RPL18 (IntAct) [PMID 25901680, 29143818, 33479117]; RPL18A (IntAct) [PMID 25901680, 29143818, 33479117]; RPL19 (IntAct) [PMID 25901680, 29143818, 33479117]; RPL21 (IntAct/BioGRID) [PMID 22939629, 25901680, 29143818, 33479117]; RPL22 (IntAct/BioGRID) [PMID 25901680, 29143818, 33479117, 35831314]; RPL23 (IntAct/BioGRID) [PMID 25901680, 29143818, 35831314]; RPL23A (IntAct/BioGRID) [PMID 22939629, 24981860, 25901680, 29143818, 33479117, 35831314]; RPL24 (IntAct/BioGRID) [PMID 25901680, 29143818, 33479117, 35831314]; RPL26 (IntAct) [PMID 25901680, 29143818, 33479117]; RPL27 (IntAct/BioGRID) [PMID 25901680, 29143818, 33479117, 35831314]; RPL27A (IntAct) [PMID 25901680, 29143818, 33479117]; RPL28 (IntAct) [PMID 25901680, 29143818, 33479117]; RPL3 (IntAct) [PMID 25901680, 29143818, 33479117]; RPL30 (IntAct/BioGRID) [PMID 25901680, 29143818, 33479117, 35831314]; RPL31 (IntAct/BioGRID) [PMID 25901680, 29143818, 35831314]; RPL32 (IntAct/BioGRID) [PMID 22939629, 25901680, 29143818, 33479117]; RPL34 (IntAct) [PMID 25901680, 29143818, 33479117]; RPL35 (IntAct) [PMID 25901680, 29143818, 33479117]; RPL35A (IntAct) [PMID 25901680, 29143818, 33479117].
RPL29 interacts with RPL36 (IntAct/BioGRID) [PMID 24981860, 25901680, 29143818, 33479117, 33961781]; RPL36A (IntAct) [PMID 25901680, 29143818, 33479117]; RPL37 (IntAct/BioGRID) [PMID 25901680, 29143818, 33479117, 35831314]; RPL37A (IntAct/BioGRID) [PMID 25901680, 28514442, 29143818, 33479117]; RPL38 (IntAct/BioGRID) [PMID 22939629, 25901680, 29143818, 33479117, 35831314]; RPL39 (IntAct) [PMID 25901680, 29143818, 33479117]; RPL4 (IntAct/BioGRID) [PMID 22939629, 25901680, 29143818, 33479117, 35831314]; RPL41 (IntAct) [PMID 25901680, 29143818]; RPL5 (IntAct/BioGRID) [PMID 22939629, 25901680, 29143818, 33479117, 35831314]; RPL6 (IntAct/BioGRID/HPRD) [PMID 6468376, 22939629, 25901680, 29143818, 33479117, 35831314]; RPL7 (IntAct/BioGRID) [PMID 25901680, 29143818, 30021884, 33479117]; RPL7A (IntAct/BioGRID) [PMID 22939629, 25901680, 29143818, 33479117, 35831314]; RPL7L1 (BioGRID) [PMID 33961781]; RPL8 (IntAct/BioGRID) [PMID 22939629, 25901680, 29143818, 33479117]; RPL9 (IntAct/BioGRID) [PMID 22939629, 25901680, 26344197, 29143818, 33479117, 35831314]; RPL9P7 (IntAct/BioGRID) [PMID 22939629, 25901680, 26344197, 29143818, 33479117, 35831314]; RPL9P8 (IntAct/BioGRID) [PMID 22939629, 25901680, 26344197, 29143818, 33479117, 35831314]; RPLP0 (BioGRID) [PMID 35831314]; RPLP0P6 (BioGRID) [PMID 22939629]; RPLP1 (BioGRID) [PMID 26344197, 35831314]; RPLP2 (BioGRID) [PMID 35831314]; RPS10 (IntAct) [PMID 25901680, 29143818]; RPS11 (IntAct) [PMID 25901680, 29143818]; RPS12 (IntAct/BioGRID) [PMID 22939629, 29143818]; RPS13 (IntAct) [PMID 25901680, 29143818].
RPL29 interacts with RPS14 (IntAct) [PMID 25901680, 29143818]; RPS15 (IntAct) [PMID 25901680, 29143818]; RPS15A (IntAct/BioGRID) [PMID 22939629, 25901680, 29143818]; RPS16 (IntAct/BioGRID) [PMID 22939629, 25901680, 29143818]; RPS17 (IntAct) [PMID 25901680, 29143818]; RPS18 (IntAct) [PMID 25901680, 29143818]; RPS19 (IntAct) [PMID 25901680, 29143818]; RPS2 (IntAct/BioGRID) [PMID 22939629, 25901680, 29143818]; RPS20 (IntAct/BioGRID) [PMID 22939629, 25901680, 29143818]; RPS21 (IntAct) [PMID 25901680, 29143818]; RPS23 (IntAct/BioGRID) [PMID 22939629, 25901680, 29143818]; RPS24 (IntAct/BioGRID) [PMID 22939629, 25901680, 29143818]; RPS25 (IntAct/BioGRID) [PMID 25901680, 26344197, 29143818]; RPS26 (IntAct/BioGRID) [PMID 22939629, 25901680, 29143818]; RPS27 (IntAct) [PMID 25901680, 29143818]; RPS27A (IntAct) [PMID 25901680, 29143818]; RPS28 (IntAct) [PMID 25901680, 29143818]; RPS29 (IntAct) [PMID 25901680, 29143818]; RPS3 (IntAct/BioGRID) [PMID 22939629, 25901680, 26184334, 29143818]; RPS3A (IntAct/BioGRID) [PMID 22939629, 25901680, 29143818]; RPS4X (IntAct/BioGRID) [PMID 25901680, 26184334, 26344197, 29143818]; RPS5 (IntAct) [PMID 25901680, 29143818]; RPS6 (IntAct/BioGRID) [PMID 22939629, 25901680, 29143818, 29568061]; RPS7 (IntAct) [PMID 25901680, 29143818]; RPS8 (IntAct) [PMID 25901680, 26184334, 29143818].
RPL29 interacts with RPS9 (IntAct) [PMID 25901680, 29143818]; RPSA (IntAct/BioGRID) [PMID 22939629, 25901680, 29143818]; RRP1B (IntAct) [PMID 20926688]; RRS1 (IntAct/BioGRID) [PMID 28514442]; RTCA (IntAct) [PMID 17353931]; SAP130 (BioGRID) [PMID 35831314]; SEC61B (BioGRID) [PMID 35271311]; SETD7 (IntAct/BioGRID) [PMID 24981860]; SFPQ (IntAct) [PMID 26184334]; SGTA (BioGRID) [PMID 35543156]; SLC16A11 (IntAct) [PMID 28666119]; SNAI1 (BioGRID) [PMID 29331416]; SNIP1 (BioGRID) [PMID 30404004]; SNRNP70 (BioGRID) [PMID 29802200]; SNRPD3 (IntAct) [PMID 26184334]; SP100 (IntAct/BioGRID) [PMID 24981860]; SPDL1 (BioGRID) [PMID 30258100]; SPOP (BioGRID) [PMID 32905556]; SRP19 (BioGRID) [PMID 35271311]; SRP72 (BioGRID) [PMID 35271311]; SRSF6 (BioGRID) [PMID 33961781]; STAU1 (BioGRID) [PMID 23125841]; SYBU (IntAct/BioGRID/HPRD) [PMID 16169070]; TAF6 (BioGRID) [PMID 35831314]; TIMP2 (IntAct) [PMID 17353931].
RPL29 interacts with TP53 (BioGRID) [PMID 32807901]; TRIM23 (BioGRID) [PMID 35844135]; TRIM31 (BioGRID) [PMID 34650049]; TRIM37 (BioGRID) [PMID 32908313]; TRIM67 (BioGRID) [PMID 36215168]; UBA52 (IntAct) [PMID 25901680, 29143818, 33479117]; UBE2O (IntAct) [PMID 19549727]; UBE3A (IntAct) [PMID 29426014]; UBL4A (BioGRID) [PMID 23246001]; UBR5 (BioGRID) [PMID 31365120]; UFL1 (BioGRID) [PMID 32807901]; VCP (BioGRID) [PMID 29540532]; VHL (IntAct) [PMID 17353931]; VIM (BioGRID) [PMID 35831314]; VRK1 (BioGRID) [PMID 28927264]; WWP2 (BioGRID) [PMID 31048545]; YBX1 (IntAct) [PMID 26184334]; YWHAE (IntAct) [PMID 26184334]; ZBTB38 (BioGRID) [PMID 29490077]; ZC3H18 (IntAct/BioGRID) [PMID 29298432]; ZMYND11 (IntAct/BioGRID) [PMID 24981860]; ZRANB1 (BioGRID) [PMID 35944360].
RPL29 is in a complex with ACTA2 (CORUM) [PMID 12777385]; ACTG2 (CORUM) [PMID 12777385]; BRIX1 (CORUM) [PMID 12777385]; DDX21 (CORUM) [PMID 12777385]; DHX9 (CORUM) [PMID 12777385]; EBNA1BP2 (CORUM) [PMID 12777385]; EEF1A1 (CORUM) [PMID 12777385]; EEF2 (CORUM) [PMID 12777385]; FAU (CORUM) [PMID 14681386]; FBL (CORUM) [PMID 12777385]; GNL3 (CORUM) [PMID 12777385]; H1-10 (CORUM) [PMID 12777385]; H1-3 (CORUM) [PMID 12777385]; H2BC14 (CORUM) [PMID 12777385]; HNRNPA1 (CORUM) [PMID 12777385]; HNRNPM (CORUM) [PMID 12777385]; HNRNPU (CORUM) [PMID 12777385]; IGF2BP1 (CORUM) [PMID 12777385]; ILF2 (CORUM) [PMID 12777385]; ILF3 (CORUM) [PMID 12777385]; LUC7L2 (CORUM) [PMID 12777385]; LYAR (CORUM) [PMID 12777385]; MYBBP1A (CORUM) [PMID 12777385]; NAP1L1 (CORUM) [PMID 12777385]; NCL (CORUM) [PMID 12777385].
RPL29 is in a complex with NOLC1 (CORUM) [PMID 12777385]; NOP56 (CORUM) [PMID 12777385]; NOP58 (CORUM) [PMID 12777385]; NPM1 (CORUM) [PMID 12777385]; PWP1 (CORUM) [PMID 12777385]; RBM28 (CORUM) [PMID 12777385]; RNA28S5 (IntAct) [PMID 14681455, 25901680, 26684695, 30075139, 34081545, 36517592]; RNA5-8S5 (IntAct) [PMID 14681455, 25901680, 26684695, 30075139, 34081545, 36517592]; RNA5S17 (IntAct) [PMID 14681455, 25901680, 26684695, 30075139, 34081545, 36517592]; RPL10 (IntAct/CORUM) [PMID 12777385, 14681386, 14681455, 25901680, 26684695, 30075139 and 2 more]; RPL10A (IntAct/CORUM) [PMID 12777385, 14681386, 14681455, 25901680, 26684695, 30075139 and 2 more]; RPL10L (IntAct) [PMID 14681455, 25901680, 30075139]; RPL11 (IntAct/CORUM) [PMID 12777385, 14681386, 14681455, 25901680, 26684695, 30075139 and 2 more]; RPL12 (IntAct/CORUM) [PMID 12777385, 14681386, 14681455, 25901680, 26684695, 30075139 and 2 more]; RPL13 (IntAct/CORUM) [PMID 12777385, 14681386, 14681455, 25901680, 26684695, 30075139 and 2 more]; RPL13A (IntAct/CORUM) [PMID 12777385, 14681386, 14681455, 25901680, 26684695, 30075139 and 2 more]; RPL14 (IntAct/CORUM) [PMID 12777385, 14681386, 14681455, 25901680, 26684695, 30075139 and 2 more]; RPL15 (IntAct/CORUM) [PMID 12777385, 14681386, 14681455, 25901680, 26684695, 30075139 and 2 more]; RPL17 (IntAct/CORUM) [PMID 12777385, 14681386, 14681455, 25901680, 26684695, 30075139 and 2 more]; RPL18 (IntAct/CORUM) [PMID 12777385, 14681386, 14681455, 25901680, 26684695, 30075139 and 2 more]; RPL18A (IntAct/CORUM) [PMID 12777385, 14681386, 14681455, 25901680, 26684695, 30075139 and 2 more]; RPL19 (IntAct/CORUM) [PMID 12777385, 14681386, 14681455, 25901680, 26684695, 30075139 and 2 more]; RPL21 (IntAct/CORUM) [PMID 12777385, 14681386, 14681455, 25901680, 26684695, 30075139 and 2 more]; RPL22 (CORUM) [PMID 12777385, 14681386]; RPL23 (IntAct/CORUM) [PMID 12777385, 14681386, 14681455, 25901680, 26684695, 30075139 and 2 more].
RPL29 is in a complex with RPL23A (IntAct/CORUM) [PMID 12777385, 14681386, 14681455, 25901680, 26684695, 30075139 and 2 more]; RPL24 (IntAct/CORUM) [PMID 12777385, 14681386, 14681455, 25901680, 26684695, 30075139 and 2 more]; RPL26 (CORUM) [PMID 12777385, 14681386]; RPL27 (IntAct/CORUM) [PMID 12777385, 14681386, 14681455, 25901680, 26684695, 30075139 and 2 more]; RPL27A (IntAct/CORUM) [PMID 12777385, 14681386, 14681455, 25901680, 26684695, 30075139 and 2 more]; RPL28 (IntAct/CORUM) [PMID 12777385, 14681386, 14681455, 25901680, 26684695, 30075139 and 2 more]; RPL3 (IntAct/CORUM) [PMID 12777385, 14681386, 14681455, 25901680, 30075139]; RPL30 (IntAct/CORUM) [PMID 12777385, 14681386, 14681455, 25901680, 26684695, 30075139 and 2 more]; RPL31 (IntAct/CORUM) [PMID 12777385, 14681386, 14681455, 25901680, 26684695, 30075139 and 2 more]; RPL32 (IntAct/CORUM) [PMID 12777385, 14681386, 14681455, 25901680, 26684695, 30075139 and 2 more]; RPL34 (IntAct/CORUM) [PMID 14681386, 14681455, 25901680, 26684695, 30075139, 34081545 and 1 more]; RPL35 (IntAct/CORUM) [PMID 12777385, 14681386, 14681455, 25901680, 26684695, 30075139 and 2 more]; RPL35A (IntAct/CORUM) [PMID 12777385, 14681386, 14681455, 25901680, 26684695, 30075139 and 2 more]; RPL36 (IntAct/CORUM) [PMID 12777385, 14681386, 14681455, 25901680, 26684695, 30075139 and 2 more]; RPL36A (IntAct/CORUM) [PMID 12777385, 14681386, 14681455, 25901680, 26684695, 30075139 and 2 more]; RPL37 (IntAct/CORUM) [PMID 14681386, 14681455, 25901680, 26684695, 30075139, 34081545 and 1 more]; RPL37A (IntAct/CORUM) [PMID 12777385, 14681386, 14681455, 25901680, 26684695, 30075139 and 2 more]; RPL38 (IntAct/CORUM) [PMID 14681386, 14681455, 25901680, 26684695, 30075139, 34081545 and 1 more]; RPL39 (IntAct/CORUM) [PMID 12777385, 14681386, 14681455, 25901680, 26684695, 30075139 and 2 more]; RPL39L (IntAct) [PMID 14681455, 25901680, 30075139]; RPL3L (IntAct) [PMID 14681455, 25901680, 26684695, 30075139, 34081545, 36517592]; RPL4 (IntAct/CORUM) [PMID 12777385, 14681386, 14681455, 25901680, 26684695, 30075139 and 2 more]; RPL41 (IntAct/CORUM) [PMID 14681386, 14681455, 25901680, 26684695, 30075139, 34081545 and 1 more]; RPL5 (IntAct/CORUM) [PMID 12777385, 14681386, 14681455, 25901680, 26684695, 30075139 and 2 more]; RPL6 (IntAct/CORUM) [PMID 12777385, 14681386, 14681455, 25901680, 26684695, 30075139 and 2 more].
RPL29 is in a complex with RPL7 (IntAct/CORUM) [PMID 12777385, 14681386, 14681455, 25901680, 26684695, 30075139 and 2 more]; RPL7A (IntAct/CORUM) [PMID 12777385, 14681386, 14681455, 25901680, 26684695, 30075139 and 2 more]; RPL8 (IntAct/CORUM) [PMID 12777385, 14681386, 14681455, 25901680, 26684695, 30075139 and 2 more]; RPL9 (IntAct/CORUM) [PMID 12777385, 14681386, 14681455, 25901680, 26684695, 30075139 and 2 more]; RPL9P7 (IntAct/CORUM) [PMID 12777385, 14681386, 14681455, 25901680, 26684695, 30075139 and 2 more]; RPL9P8 (IntAct/CORUM) [PMID 12777385, 14681386, 14681455, 25901680, 26684695, 30075139 and 2 more]; RPLP0 (IntAct/CORUM) [PMID 12777385, 14681386, 14681455, 25901680, 26684695, 30075139 and 2 more]; RPLP1 (IntAct/CORUM) [PMID 12777385, 14681386, 14681455, 25901680, 26684695, 30075139 and 2 more]; RPLP2 (IntAct/CORUM) [PMID 12777385, 14681386, 14681455, 25901680, 26684695, 30075139 and 2 more]; RPS10 (CORUM) [PMID 14681386]; RPS11 (CORUM) [PMID 12777385, 14681386]; RPS12 (CORUM) [PMID 12777385, 14681386]; RPS13 (CORUM) [PMID 12777385, 14681386]; RPS14 (CORUM) [PMID 12777385, 14681386]; RPS15 (CORUM) [PMID 12777385, 14681386]; RPS15A (CORUM) [PMID 12777385, 14681386]; RPS16 (CORUM) [PMID 12777385, 14681386]; RPS17 (CORUM) [PMID 12777385, 14681386]; RPS18 (CORUM) [PMID 12777385, 14681386]; RPS19 (CORUM) [PMID 14681386]; RPS2 (CORUM) [PMID 12777385, 14681386]; RPS20 (CORUM) [PMID 14681386]; RPS21 (CORUM) [PMID 14681386]; RPS23 (CORUM) [PMID 12777385, 14681386]; RPS24 (CORUM) [PMID 12777385, 14681386].
RPL29 is in a complex with RPS25 (CORUM) [PMID 14681386]; RPS26 (CORUM) [PMID 14681386]; RPS27 (CORUM) [PMID 14681386]; RPS27A (CORUM) [PMID 14681386]; RPS28 (CORUM) [PMID 14681386]; RPS29 (CORUM) [PMID 12777385, 14681386]; RPS3 (CORUM) [PMID 14681386]; RPS3A (CORUM) [PMID 12777385, 14681386]; RPS4X (CORUM) [PMID 14681386]; RPS4Y1 (CORUM) [PMID 14681386]; RPS5 (CORUM) [PMID 14681386]; RPS6 (CORUM) [PMID 12777385, 14681386]; RPS7 (CORUM) [PMID 12777385, 14681386]; RPS8 (CORUM) [PMID 12777385, 14681386]; RPS9 (CORUM) [PMID 12777385, 14681386]; RPSA (CORUM) [PMID 14681386]; RSL1D1 (CORUM) [PMID 12777385]; SCYL2 (CORUM) [PMID 12777385]; SLC25A5 (CORUM) [PMID 12777385]; SNU13 (CORUM) [PMID 12777385]; SRP14 (CORUM) [PMID 12777385]; SRPK1 (CORUM) [PMID 12777385]; TCOF1 (CORUM) [PMID 12777385]; TOP1 (CORUM) [PMID 12777385]; TUBA1A (CORUM) [PMID 12777385].
RPL29 is in a complex with TUBB1 (CORUM) [PMID 12777385]; TUFM (CORUM) [PMID 12777385]; U2AF1 (CORUM) [PMID 12777385]; U2AF2 (CORUM) [PMID 12777385]; UBA52 (IntAct/CORUM) [PMID 14681386, 14681455, 25901680, 26684695, 30075139, 34081545 and 1 more]; YBX1 (CORUM) [PMID 12777385].